manipulation
Homo sapiens, Harmonizome dataset GeneRIF Biological Term Annotations

Set type: biological term
Association: gene-biological term associations from literature-supported statements describing functions of genes
Measurement: association by literature curation

Genes (89):
- ABCB1 (ATP binding cassette subfamily B member 1)
- ABCC1 (ATP binding cassette subfamily C member 1 (ABCC1 blood group))
- ABCC2 (ATP binding cassette subfamily C member 2)
- ADA (adenosine deaminase)
- AKR1C3 (aldo-keto reductase family 1 member C3)
- AKT1 (AKT serine/threonine kinase 1)
- APOE (apolipoprotein E)
- ATG9A (autophagy related 9A)
- AXIN1 (axin 1)
- AXL (AXL receptor tyrosine kinase)
- BAMBI (BMP and activin membrane bound inhibitor)
- BBC3 (BCL2 binding component 3)
- BCL2 (BCL2 apoptosis regulator)
- BCL2L1 (BCL2 like 1)
- BECN1 (beclin 1)
- CBS (cystathionine beta-synthase)
- CCNA2 (cyclin A2)
- CD80 (CD80 molecule)
- CD86 (CD86 molecule)
- CDK2 (cyclin dependent kinase 2)
- COMT (catechol-O-methyltransferase)
- CRYAB (crystallin alpha B)
- CTNNB1 (catenin beta 1)
- CYP46A1 (cytochrome P450 family 46 subfamily A member 1)
- EGFR (epidermal growth factor receptor)
- EMP2 (epithelial membrane protein 2)
- ENPP2 (ectonucleotide pyrophosphatase/phosphodiesterase 2)
- EWSR1 (EWS RNA binding protein 1)
- F2 (coagulation factor II, thrombin)
- GABRG1 (gamma-aminobutyric acid type A receptor subunit gamma1)
- GCKR (glucokinase regulator)
- GPX1 (glutathione peroxidase 1)
- GSK3B (glycogen synthase kinase 3 beta)
- GSS (glutathione synthetase)
- GSTP1 (glutathione S-transferase pi 1)
- HIF1A (hypoxia inducible factor 1 subunit alpha)
- HSP90AA1 (heat shock protein 90 alpha family class A member 1)
- IGFBP3 (insulin like growth factor binding protein 3)
- IL6 (interleukin 6)
- IRAK1 (interleukin 1 receptor associated kinase 1)
- KCNA3 (potassium voltage-gated channel subfamily A member 3)
- KCTD9 (potassium channel tetramerization domain containing 9)
- KISS1 (KiSS-1 metastasis suppressor)
- LMNA (lamin A/C)
- MAPK14 (mitogen-activated protein kinase 14)
- MIR146A (microRNA 146a)
- MIR199A1 (microRNA 199a-1)
- MIR21 (microRNA 21)
- MMP9 (matrix metallopeptidase 9)
- MTOR (mechanistic target of rapamycin kinase)
- MYL12B (myosin light chain 12B)
- NEDD9 (neural precursor cell expressed, developmentally down-regulated 9)
- NFKB1 (nuclear factor kappa B subunit 1)
- NOTCH1 (notch receptor 1)
- NT5C3A (5'-nucleotidase, cytosolic IIIA)
- NTS (neurotensin)
- NUDT1 (nudix hydrolase 1)
- OGFR (opioid growth factor receptor)
- OGG1 (8-oxoguanine DNA glycosylase)
- OLA1 (Obg like ATPase 1)
- PKM (pyruvate kinase M1/2)
- PLOD3 (procollagen-lysine,2-oxoglutarate 5-dioxygenase 3)
- PLP2 (proteolipid protein 2)
- PRLR (prolactin receptor)
- PROCR (protein C receptor)
- PTGER2 (prostaglandin E receptor 2)
- PTGER4 (prostaglandin E receptor 4)
- PTK2 (protein tyrosine kinase 2)
- PXN (paxillin)
- PYY (peptide YY)
- RAC1 (Rac family small GTPase 1)
- RCAN1 (regulator of calcineurin 1)
- RPS6KB1 (ribosomal protein S6 kinase B1)
- SCAMP3 (secretory carrier membrane protein 3)
- SERF1A (small EDRK-rich factor 1A)
- SERPINB7 (serpin family B member 7)
- SNCA (synuclein alpha)
- SPHK1 (sphingosine kinase 1)
- SPI1 (Spi-1 proto-oncogene)
- SRC (SRC proto-oncogene, non-receptor tyrosine kinase)
- SUPT20H (SPT20 homolog, SAGA complex component)
- SYK (spleen associated tyrosine kinase)
- TMBIM6 (transmembrane BAX inhibitor motif containing 6)
- TNF (tumor necrosis factor)
- TNFSF15 (TNF superfamily member 15)
- TPPP (tubulin polymerization promoting protein)
- TSPO (translocator protein)
- UCP2 (uncoupling protein 2)
- VEGFA (vascular endothelial growth factor A)
